GO term: sugar transmembrane transporter activity
Species: Homo sapiens
Database: Gene Ontology annotations
Description: Enables the transfer of a sugar from one side of a membrane to the other. A sugar is any member of a class of sweet, water-soluble, crystallizable carbohydrates, which are the monosaccharides and smaller oligosaccharides.
Identifier: GO:0051119
Parent terms: is a carbohydrate transmembrane transporter activity
Child terms with annotated genes: monosaccharide transmembrane transporter activity (26)
Aspect: molecular function
Evidence codes: IBA biological aspect of ancestor; IEA electronic annotation; TAS traceable author statement

Genes annotated directly (4):
- SLC2A11 (solute carrier family 2 member 11): enables, TAS
- SLC2A7 (solute carrier family 2 member 7): enables, TAS
- SLC45A3 (solute carrier family 45 member 3): enables, TAS
- SLC50A1 (solute carrier family 50 member 1): enables, TAS; IEA; IBA

Further genes annotated to more specific terms (24):
SLC5A10, SLC45A2, SLC2A1, SLC2A4, SLC2A12, A0ABB0MV19, SLC2A10, SLC2A5, SLC5A9, SLC2A3, SLC2A6, SLC5A11, SLC5A2, SLC2A8, SLC23A2, SLC23A1, SLC2A2, SLC5A1, SLC45A1, SLC2A14, SLC60A2, SLC2A9, SLC5A3, PPBP
